# negative regulation of glycogen catabolic process

Organism: Mus musculus
Source: Gene Ontology annotations
Aspect: biological process
Evidence codes: IEA electronic annotation; IMP mutant phenotype; ISO sequence orthology

Any process that stops, prevents, or reduces the frequency, rate or extent of the chemical reactions and pathways resulting in the breakdown of glycogen.

Genes annotated directly (4):
- Adra1b (adrenergic receptor, alpha 1b): acts upstream of or within, IMP (negatively regulates glycogen catabolic process) PMID:14581480
- Ins1 (insulin I): involved in, ISO
- Ins2 (insulin II): involved in, ISO
- Ppp1r3b (protein phosphatase 1, regulatory subunit 3B): involved in, ISO; IEA

Identifier: GO:0045818
Synonyms: down regulation of glycogen catabolic process; down-regulation of glycogen catabolic process; downregulation of glycogen catabolic process; negative regulation of glycogen breakdown; negative regulation of glycogen catabolism; negative regulation of glycogen degradation
Parent terms: is a regulation of glycogen catabolic process; is a negative regulation of catabolic process; is a negative regulation of glycogen metabolic process
Regulates: negatively regulates glycogen catabolic process
